laminin-421 trimer
Rattus norvegicus, Gene Ontology annotations

A laminin complex composed of alpha4, beta2 and gamma1 polypeptide chains.

Identifier: GO:0043258
Synonyms: laminin-421 complex; laminin-9 complex
Parent terms: is a laminin trimer
Aspect: cellular component
Evidence codes: IEA electronic annotation

Genes annotated directly (3):
- Lama4 (laminin subunit alpha 4): part of, IEA
- Lamb2 (laminin subunit beta 2): part of, IEA
- Lamc1 (laminin subunit gamma 1): part of, IEA
